Organism: Escherichia coli K-12
Source: Gene Ontology annotations
Aspect: molecular function
Evidence codes: IEA electronic annotation

Genes annotated directly (1):
- nagE (N-acetylglucosamine-specific PTS enzyme IIABC component): enables, IEA

GO term: N-acetylglucosamine transmembrane transporter activity
Enables the transfer of N-acetylglucosamine from one side of a membrane to the other. The D isomer of N-acetylglucosamine is a common structural unit of glycoproteins in plants, bacteria and animals; it is often the terminal sugar of an oligosaccharide group of a glycoprotein.
Identifier: GO:0015572
Synonyms: D-GlcNAc transmembrane transporter activity; N-acetyl-D-glucosamine transmembrane transporter activity; N-acetylchitosamine transmembrane transporter activity
Parent terms: is a carbohydrate derivative transmembrane transporter activity
Child terms with annotated genes: protein-N(PI)-phosphohistidine-N-acetylglucosamine phosphotransferase system transporter activity (1)
